# extracellular exosome (GO:0070062) (part 2 of 2)

Organism: Homo sapiens
Source: miEAA, GO Annotations indirect mature

microRNAs, continued:
hsa-miR-5787, hsa-miR-216a-5p, hsa-miR-3130-3p, hsa-miR-191-5p, hsa-miR-372-3p, hsa-miR-186-5p, hsa-miR-383-3p, hsa-miR-630, hsa-miR-218-2-3p, hsa-miR-6795-5p, hsa-miR-6841-3p, hsa-miR-5585-3p, hsa-miR-4650-5p, hsa-miR-6781-3p, hsa-miR-3132, hsa-miR-499b-5p, hsa-miR-371a-3p, hsa-miR-4471, hsa-miR-6507-5p, hsa-miR-3938, hsa-miR-548am-5p, hsa-miR-6514-5p, hsa-miR-33a-3p, hsa-miR-3658, hsa-miR-6716-5p,
hsa-miR-1266-3p, hsa-miR-7157-3p, hsa-miR-142-5p, hsa-miR-4635, hsa-miR-6895-5p, hsa-miR-3152-5p, hsa-miR-6842-3p, hsa-miR-6767-3p, hsa-miR-942-3p, hsa-miR-4652-3p, hsa-miR-190a-3p, hsa-miR-4475, hsa-miR-6798-5p, hsa-miR-5571-3p, hsa-miR-4433b-5p, hsa-miR-548x-5p, hsa-miR-425-3p, hsa-miR-6855-3p, hsa-miR-6810-3p, hsa-miR-889-5p, hsa-miR-197-5p, hsa-miR-6789-5p, hsa-miR-597-5p, hsa-miR-4658, hsa-miR-4665-5p,
hsa-miR-642b-3p, hsa-miR-4496, hsa-miR-7976, hsa-miR-3912-3p, hsa-miR-6842-5p, hsa-miR-548aa, hsa-miR-561-3p, hsa-miR-1468-3p, hsa-miR-548aq-3p, hsa-miR-675-5p, hsa-miR-4640-3p, hsa-miR-151a-3p, hsa-miR-221-5p, hsa-miR-5195-5p, hsa-miR-1236-3p, hsa-miR-6884-3p, hsa-miR-584-5p, hsa-miR-4745-3p, hsa-miR-4255, hsa-miR-6816-5p, hsa-miR-8059, hsa-miR-4655-5p, hsa-miR-378d, hsa-miR-4742-3p, hsa-miR-541-5p,
hsa-miR-8052, hsa-miR-487b-3p, hsa-miR-7113-5p, hsa-miR-651-5p, hsa-miR-941, hsa-miR-216a-3p, hsa-miR-6165, hsa-miR-5007-5p, hsa-miR-548av-3p, hsa-miR-5194, hsa-miR-548am-3p, hsa-miR-556-3p, hsa-let-7a-3p, hsa-miR-6870-5p, hsa-miR-6895-3p, hsa-miR-4696, hsa-miR-1237-5p, hsa-miR-4303, hsa-miR-1307-5p, hsa-miR-4677-5p, hsa-miR-7113-3p, hsa-miR-4669, hsa-miR-6834-3p, hsa-miR-4772-5p, hsa-miR-4279,
hsa-miR-3692-3p, hsa-miR-4781-5p, hsa-miR-4749-5p, hsa-miR-6074, hsa-miR-8066, hsa-miR-125b-1-3p, hsa-miR-6803-5p, hsa-miR-3074-3p, hsa-miR-1224-3p, hsa-miR-890, hsa-let-7e-3p, hsa-miR-3974, hsa-miR-6881-3p, hsa-miR-619-5p, hsa-miR-5681b, hsa-miR-224-3p, hsa-miR-8085, hsa-miR-548j-3p, hsa-miR-3606-3p, hsa-miR-3619-5p, hsa-miR-501-5p, hsa-miR-1255b-5p, hsa-miR-4261, hsa-miR-937-5p, hsa-miR-1231,
hsa-miR-6770-5p, hsa-miR-130b-3p, hsa-miR-3617-5p, hsa-miR-410-5p, hsa-miR-106a-5p, hsa-miR-7515, hsa-miR-1265, hsa-miR-4495, hsa-miR-6718-5p, hsa-miR-1256, hsa-miR-5694, hsa-miR-1322, hsa-miR-6766-3p, hsa-miR-6776-3p, hsa-miR-4722-5p, hsa-miR-659-5p, hsa-miR-1302, hsa-miR-32-5p, hsa-miR-6722-3p, hsa-miR-6874-3p, hsa-miR-3175, hsa-miR-4421, hsa-miR-508-5p, hsa-miR-603, hsa-miR-642b-5p,
hsa-miR-188-5p, hsa-miR-3678-3p, hsa-miR-1587, hsa-miR-5693, hsa-miR-4736, hsa-miR-4317, hsa-miR-374b-5p, hsa-miR-1324, hsa-miR-1206, hsa-miR-206, hsa-miR-6758-3p, hsa-miR-4282, hsa-miR-6788-3p, hsa-miR-28-5p, hsa-miR-3622b-5p, hsa-miR-495-5p, hsa-miR-3151-3p, hsa-miR-6795-3p, hsa-miR-95-3p, hsa-miR-296-5p, hsa-miR-518d-5p, hsa-miR-6783-3p, hsa-miR-337-3p, hsa-miR-6513-5p, hsa-miR-134-3p,
hsa-miR-4520-3p, hsa-miR-647, hsa-miR-625-5p, hsa-miR-1295a, hsa-miR-4483, hsa-miR-6748-5p, hsa-miR-601, hsa-miR-1307-3p, hsa-miR-1827, hsa-miR-4716-5p, hsa-miR-200c-3p, hsa-miR-4762-3p, hsa-miR-222-5p, hsa-miR-4524b-3p, hsa-miR-6728-3p, hsa-miR-6516-3p, hsa-miR-3065-3p, hsa-miR-548o-5p, hsa-miR-5689, hsa-miR-4753-5p, hsa-miR-2909, hsa-miR-98-5p, hsa-miR-6743-3p, hsa-miR-6090, hsa-miR-585-5p,
hsa-miR-7843-5p, hsa-miR-550a-5p, hsa-miR-570-5p, hsa-miR-5700, hsa-miR-3688-5p, hsa-miR-4306, hsa-miR-6073, hsa-miR-138-1-3p, hsa-miR-7853-5p, hsa-miR-302c-3p, hsa-miR-3612, hsa-miR-6858-3p, hsa-miR-513a-5p, hsa-miR-299-3p, hsa-miR-6130, hsa-miR-5192, hsa-miR-597-3p, hsa-miR-3194-5p, hsa-miR-6791-5p, hsa-miR-130b-5p, hsa-miR-649, hsa-miR-520h, hsa-miR-376c-5p, hsa-miR-4436a, hsa-miR-5010-5p,
hsa-miR-217-5p, hsa-miR-4711-5p, hsa-miR-32-3p, hsa-miR-6129, hsa-let-7a-5p, hsa-miR-5002-5p, hsa-miR-3666, hsa-miR-3661, hsa-miR-124-5p, hsa-miR-4756-3p, hsa-miR-4286, hsa-miR-29b-1-5p, hsa-miR-320b, hsa-miR-4472, hsa-miR-1236-5p, hsa-miR-130a-5p, hsa-miR-634, hsa-miR-1199-5p, hsa-miR-548ae-3p, hsa-miR-4509, hsa-miR-4657, hsa-miR-595, hsa-miR-3159, hsa-miR-493-5p, hsa-miR-6821-3p,
hsa-miR-19a-5p, hsa-miR-526a-5p, hsa-miR-875-5p, hsa-miR-3911, hsa-miR-3150b-5p, hsa-miR-448, hsa-miR-196b-3p, hsa-miR-5698, hsa-miR-4446-3p, hsa-miR-4427, hsa-miR-8060, hsa-miR-6081, hsa-miR-6071, hsa-miR-636, hsa-miR-587, hsa-miR-6827-5p, hsa-miR-6789-3p, hsa-miR-548c-5p, hsa-miR-5584-3p, hsa-miR-6882-5p, hsa-miR-4285, hsa-miR-3617-3p, hsa-miR-6511a-5p, hsa-miR-4719, hsa-miR-4524a-5p,
hsa-miR-211-3p, hsa-miR-599, hsa-miR-6505-3p, hsa-miR-21-5p, hsa-miR-6888-5p, hsa-miR-4491, hsa-miR-3616-5p, hsa-miR-378f, hsa-miR-4768-3p, hsa-miR-532-5p, hsa-miR-4643, hsa-miR-10b-3p, hsa-miR-6849-3p, hsa-miR-668-3p, hsa-miR-486-3p, hsa-miR-4746-3p, hsa-miR-6790-5p, hsa-miR-1976, hsa-miR-6742-3p, hsa-miR-27b-3p, hsa-miR-6829-3p, hsa-miR-3618, hsa-miR-3664-3p, hsa-miR-4711-3p, hsa-miR-4768-5p,
hsa-miR-3178, hsa-miR-1-3p, hsa-miR-4765, hsa-miR-4782-5p, hsa-miR-3166, hsa-miR-8087, hsa-miR-3923, hsa-miR-4728-5p, hsa-miR-6851-5p, hsa-miR-450b-5p, hsa-miR-4688, hsa-miR-2115-5p, hsa-miR-6835-5p, hsa-miR-4728-3p, hsa-miR-379-3p, hsa-miR-3120-3p, hsa-miR-5004-5p, hsa-miR-4746-5p, hsa-miR-1910-3p, hsa-miR-6780b-5p, hsa-miR-624-5p, hsa-miR-3156-3p, hsa-miR-151b, hsa-miR-3140-5p, hsa-miR-5582-5p,
hsa-miR-8078, hsa-miR-138-5p, hsa-miR-7973, hsa-miR-4437, hsa-miR-5586-3p, hsa-miR-6082, hsa-miR-4793-3p, hsa-miR-6814-5p, hsa-miR-96-3p, hsa-miR-8058, hsa-miR-23a-5p, hsa-miR-7845-5p, hsa-miR-506-3p, hsa-miR-6823-5p, hsa-miR-548ah-5p, hsa-miR-15a-3p, hsa-miR-518f-3p, hsa-miR-1226-5p, hsa-miR-376b-3p, hsa-miR-4454, hsa-miR-3121-5p, hsa-miR-129-1-3p, hsa-miR-4639-5p, hsa-miR-4504, hsa-miR-4720-5p,
hsa-miR-151a-5p, hsa-miR-887-5p, hsa-miR-548q, hsa-miR-23b-3p, hsa-miR-4640-5p, hsa-miR-520a-5p, hsa-miR-6731-5p, hsa-miR-7109-3p, hsa-miR-330-5p, hsa-miR-1321, hsa-miR-202-3p, hsa-miR-640, hsa-miR-6806-3p, hsa-miR-6744-5p, hsa-miR-6793-5p, hsa-miR-2392, hsa-miR-6753-3p, hsa-miR-6773-5p, hsa-miR-1909-5p, hsa-miR-4693-3p, hsa-miR-4687-5p, hsa-miR-4759, hsa-miR-181d-3p, hsa-miR-1237-3p, hsa-miR-1207-5p,
hsa-miR-4789-3p, hsa-miR-6797-3p, hsa-miR-4525, hsa-miR-96-5p, hsa-miR-1268a, hsa-miR-500a-3p, hsa-miR-3177-5p, hsa-miR-218-1-3p, hsa-miR-362-5p, hsa-miR-4524a-3p, hsa-miR-568, hsa-miR-215-3p, hsa-miR-424-3p, hsa-miR-519c-5p, hsa-miR-338-5p, hsa-miR-6811-3p, hsa-miR-146b-5p, hsa-miR-5100, hsa-miR-6766-5p, hsa-miR-320c, hsa-miR-643, hsa-miR-3161, hsa-miR-6740-3p, hsa-miR-324-3p, hsa-miR-6824-3p,
hsa-miR-548k, hsa-miR-4315, hsa-miR-423-3p, hsa-miR-6778-3p, hsa-miR-507, hsa-miR-657, hsa-miR-345-3p, hsa-miR-6868-5p, hsa-miR-4785, hsa-miR-4750-5p, hsa-miR-605-5p, hsa-miR-627-3p, hsa-miR-4740-5p, hsa-miR-670-5p, hsa-miR-4689, hsa-miR-3149, hsa-miR-342-3p, hsa-miR-199a-3p, hsa-miR-891a-3p, hsa-miR-6859-3p, hsa-miR-3192-5p, hsa-miR-668-5p, hsa-miR-525-5p, hsa-miR-548as-3p, hsa-miR-3978,
hsa-miR-99a-5p, hsa-miR-548ax, hsa-miR-4776-3p, hsa-miR-6858-5p, hsa-miR-629-3p, hsa-miR-1267, hsa-miR-548bb-3p, hsa-miR-380-5p, hsa-miR-6825-3p, hsa-miR-5579-3p, hsa-miR-5691, hsa-miR-3677-3p, hsa-miR-4447, hsa-miR-4676-3p, hsa-miR-577, hsa-miR-1250-3p, hsa-miR-3937, hsa-miR-548ah-3p, hsa-miR-6815-5p, hsa-miR-4761-3p, hsa-miR-6840-5p, hsa-miR-5001-5p, hsa-miR-3614-3p, hsa-miR-3140-3p, hsa-miR-4681,
hsa-let-7c-5p, hsa-miR-4423-3p, hsa-miR-1301-5p, hsa-miR-3927-3p, hsa-miR-4524b-5p, hsa-miR-576-3p, hsa-miR-4418, hsa-miR-19b-3p, hsa-miR-30a-5p, hsa-miR-5590-3p, hsa-miR-3907, hsa-miR-4258, hsa-miR-20b-3p, hsa-miR-6738-3p, hsa-miR-4649-5p, hsa-miR-3127-3p, hsa-miR-4651, hsa-miR-4531, hsa-let-7c-3p, hsa-miR-4311, hsa-miR-3173-3p, hsa-miR-548ak, hsa-miR-6877-5p, hsa-miR-4697-3p, hsa-miR-1269b,
hsa-miR-302b-5p, hsa-miR-126-5p, hsa-miR-128-1-5p, hsa-miR-302d-3p, hsa-miR-767-3p, hsa-miR-4299, hsa-miR-6070, hsa-miR-4764-5p, hsa-miR-4526, hsa-miR-5089-3p, hsa-miR-1250-5p, hsa-miR-5702, hsa-miR-548ay-3p, hsa-miR-548m, hsa-miR-2682-5p, hsa-miR-4485-3p, hsa-miR-8053, hsa-miR-4442, hsa-miR-4519, hsa-miR-297, hsa-miR-6722-5p, hsa-miR-5684, hsa-miR-3158-5p, hsa-miR-5087, hsa-miR-548l,
hsa-miR-1202, hsa-miR-6080, hsa-miR-6739-5p, hsa-miR-499b-3p, hsa-miR-4448, hsa-miR-6764-5p, hsa-miR-4263, hsa-miR-6845-3p, hsa-miR-8079, hsa-miR-519a-3p, hsa-miR-3934-3p, hsa-miR-4260, hsa-miR-615-3p, hsa-miR-6841-5p, hsa-miR-632, hsa-miR-5581-3p, hsa-miR-5001-3p, hsa-miR-6860, hsa-miR-6513-3p, hsa-miR-3684, hsa-miR-873-5p, hsa-miR-16-2-3p, hsa-miR-4801, hsa-miR-4795-5p, hsa-miR-551b-3p,
hsa-miR-554, hsa-miR-198, hsa-miR-8055, hsa-miR-758-3p, hsa-miR-3154, hsa-miR-520b-3p, hsa-miR-6075, hsa-let-7g-5p, hsa-miR-4488, hsa-miR-1266-5p, hsa-miR-6747-3p, hsa-miR-509-3-5p, hsa-miR-7703, hsa-miR-4478, hsa-miR-520c-5p, hsa-miR-548p, hsa-miR-6736-3p, hsa-miR-6865-3p, hsa-miR-411-3p, hsa-miR-30c-1-3p, hsa-miR-4529-3p, hsa-miR-659-3p, hsa-miR-6862-3p, hsa-miR-4720-3p, hsa-miR-3141,
hsa-miR-940, hsa-miR-1238-5p, hsa-miR-1273h-3p, hsa-miR-1915-3p, hsa-miR-4305, hsa-miR-645, hsa-miR-3173-5p, hsa-miR-1909-3p, hsa-miR-4740-3p, hsa-miR-524-5p, hsa-miR-106b-5p, hsa-miR-938, hsa-miR-526b-5p, hsa-miR-6886-5p, hsa-miR-4634, hsa-miR-1269a, hsa-miR-6863, hsa-miR-6807-3p, hsa-miR-653-5p, hsa-miR-4751, hsa-miR-6796-5p, hsa-miR-6505-5p, hsa-miR-1289, hsa-miR-642a-5p, hsa-miR-6730-5p,
hsa-miR-663b, hsa-miR-7154-5p, hsa-miR-6782-3p, hsa-miR-4440, hsa-miR-1915-5p, hsa-miR-5584-5p, hsa-miR-188-3p, hsa-miR-3150a-5p, hsa-miR-193b-3p, hsa-miR-3620-5p, hsa-miR-6744-3p, hsa-miR-4278, hsa-miR-6847-5p, hsa-miR-192-3p, hsa-miR-612, hsa-miR-450a-2-3p, hsa-miR-6892-3p, hsa-miR-376c-3p, hsa-miR-4798-3p, hsa-miR-4270, hsa-miR-148b-5p, hsa-miR-8064, hsa-miR-29c-5p, hsa-miR-29a-5p, hsa-miR-6729-3p,
hsa-miR-582-5p, hsa-miR-1303, hsa-miR-524-3p, hsa-miR-9-5p, hsa-miR-6780a-5p, hsa-miR-3977, hsa-miR-550a-3-5p, hsa-miR-3174, hsa-miR-3651, hsa-miR-365a-5p, hsa-miR-200a-3p, hsa-miR-6857-3p, hsa-miR-335-3p, hsa-miR-221-3p, hsa-miR-551a, hsa-miR-1247-3p, hsa-miR-5010-3p, hsa-miR-182-5p, hsa-miR-3136-3p, hsa-miR-3944-3p, hsa-miR-1249-5p, hsa-miR-1245b-3p, hsa-miR-3126-5p, hsa-miR-302d-5p, hsa-miR-26a-1-3p,
hsa-miR-153-3p, hsa-miR-1245a, hsa-miR-3683, hsa-miR-4780, hsa-miR-6792-3p, hsa-miR-4492, hsa-miR-4520-5p, hsa-miR-6822-5p, hsa-miR-3116, hsa-miR-548ao-5p, hsa-miR-933, hsa-miR-4760-5p, hsa-miR-1469, hsa-miR-1205, hsa-miR-138-2-3p, hsa-miR-106b-3p, hsa-miR-6819-5p, hsa-miR-4758-5p, hsa-miR-6509-3p, hsa-miR-3200-3p, hsa-miR-150-5p, hsa-miR-4727-5p, hsa-miR-3188, hsa-miR-4463, hsa-miR-5047,
hsa-miR-8072, hsa-miR-4534, hsa-miR-6750-3p, hsa-miR-1208, hsa-miR-26b-3p, hsa-miR-662, hsa-miR-4693-5p, hsa-miR-504-3p, hsa-miR-6509-5p, hsa-miR-205-3p, hsa-miR-3184-3p, hsa-miR-133b, hsa-miR-4638-5p, hsa-miR-485-5p, hsa-miR-455-3p, hsa-miR-7854-3p, hsa-miR-139-3p, hsa-miR-6512-3p, hsa-miR-6508-5p, hsa-miR-3144-3p, hsa-miR-6729-5p, hsa-miR-4262, hsa-miR-4474-3p, hsa-miR-510-5p, hsa-miR-34a-3p,
hsa-miR-581, hsa-miR-3972, hsa-miR-146a-5p, hsa-miR-191-3p, hsa-miR-3619-3p, hsa-miR-6511b-5p, hsa-miR-506-5p, hsa-miR-4664-5p, hsa-miR-3679-3p, hsa-miR-4782-3p, hsa-miR-6880-3p, hsa-miR-654-3p, hsa-miR-1282, hsa-miR-7846-3p, hsa-miR-4999-3p, hsa-miR-6775-5p, hsa-miR-185-5p, hsa-miR-4723-5p, hsa-miR-3616-3p, hsa-miR-6726-3p, hsa-miR-499a-5p, hsa-miR-4708-5p, hsa-miR-578, hsa-miR-6808-3p, hsa-miR-548aw,
hsa-miR-372-5p, hsa-miR-761, hsa-miR-604, hsa-miR-1296-5p, hsa-miR-4430, hsa-miR-3664-5p, hsa-miR-622, hsa-miR-4433a-3p, hsa-miR-548av-5p, hsa-miR-8061, hsa-miR-4717-5p, hsa-miR-95-5p, hsa-miR-7161-3p, hsa-miR-6069, hsa-miR-5011-3p, hsa-miR-3133, hsa-miR-130a-3p, hsa-miR-491-5p, hsa-miR-433-3p, hsa-miR-181d-5p, hsa-miR-6825-5p, hsa-miR-548aq-5p, hsa-miR-654-5p, hsa-miR-5589-5p, hsa-miR-3074-5p,
hsa-miR-1257, hsa-miR-4727-3p, hsa-miR-182-3p, hsa-miR-155-3p, hsa-miR-6125, hsa-miR-4712-3p, hsa-miR-100-5p, hsa-miR-1281, hsa-miR-6131, hsa-miR-7114-5p, hsa-miR-136-5p, hsa-miR-497-5p, hsa-miR-1184, hsa-miR-628-5p, hsa-miR-6812-3p, hsa-miR-4703-3p, hsa-miR-6890-5p, hsa-miR-570-3p, hsa-miR-128-3p, hsa-miR-33b-3p, hsa-miR-365a-3p, hsa-miR-4694-3p, hsa-miR-3146, hsa-miR-5011-5p, hsa-miR-1305,
hsa-miR-6511a-3p, hsa-miR-942-5p, hsa-miR-2054, hsa-miR-6506-5p, hsa-miR-4493, hsa-miR-488-3p, hsa-miR-4734, hsa-miR-4724-3p, hsa-miR-6732-3p, hsa-miR-4682, hsa-miR-455-5p, hsa-miR-4677-3p, hsa-miR-4441, hsa-miR-6753-5p, hsa-miR-143-3p, hsa-miR-6739-3p, hsa-miR-6715a-3p, hsa-miR-5587-3p, hsa-miR-6077, hsa-miR-195-3p, hsa-miR-548ab, hsa-miR-6068, hsa-miR-802, hsa-miR-194-5p, hsa-miR-1233-3p,
hsa-miR-449b-3p, hsa-miR-4703-5p, hsa-miR-6809-5p, hsa-miR-4426, hsa-miR-5688, hsa-miR-30e-5p, hsa-miR-3164, hsa-miR-1271-5p, hsa-miR-4745-5p, hsa-miR-1296-3p, hsa-miR-3135b, hsa-miR-5090, hsa-miR-620, hsa-miR-7157-5p, hsa-miR-3663-3p, hsa-miR-340-5p, hsa-miR-891b, hsa-miR-5696, hsa-miR-6872-3p, hsa-miR-613, hsa-miR-181b-2-3p, hsa-miR-30e-3p, hsa-miR-3680-3p, hsa-miR-4458, hsa-miR-4717-3p,
hsa-miR-129-2-3p, hsa-miR-4527, hsa-miR-29a-3p, hsa-miR-4490, hsa-miR-3662, hsa-miR-548ad-3p, hsa-miR-376b-5p, hsa-miR-1226-3p, hsa-miR-6752-3p, hsa-miR-3187-3p, hsa-miR-4731-3p, hsa-miR-548az-5p, hsa-miR-6769b-5p, hsa-miR-548at-5p, hsa-miR-6727-3p, hsa-miR-504-5p, hsa-miR-382-3p, hsa-miR-1284, hsa-miR-328-3p, hsa-miR-205-5p, hsa-miR-7158-5p, hsa-miR-4500, hsa-miR-215-5p, hsa-miR-10a-3p, hsa-miR-1258,
hsa-miR-1323, hsa-miR-6503-3p, hsa-miR-4301, hsa-miR-1275, hsa-miR-199a-5p, hsa-miR-4716-3p, hsa-miR-3186-3p, hsa-miR-7704, hsa-miR-2681-3p, hsa-miR-135a-5p, hsa-miR-3934-5p, hsa-miR-324-5p, hsa-miR-520a-3p, hsa-miR-7-1-3p, hsa-miR-192-5p, hsa-miR-4313, hsa-miR-4685-3p, hsa-miR-548ag, hsa-miR-4691-3p, hsa-miR-4714-3p, hsa-miR-106a-3p, hsa-miR-564, hsa-miR-4764-3p, hsa-miR-149-3p, hsa-miR-4758-3p,
hsa-miR-6755-5p, hsa-miR-4802-5p, hsa-miR-5588-3p, hsa-miR-4520-2-3p, hsa-miR-6780a-3p, hsa-miR-6875-3p, hsa-miR-4451, hsa-miR-2681-5p, hsa-miR-4296, hsa-miR-200b-5p, hsa-miR-154-5p, hsa-miR-3176, hsa-miR-1306-5p, hsa-miR-7110-3p, hsa-miR-6810-5p, hsa-miR-8065, hsa-miR-27b-5p, hsa-miR-2682-3p, hsa-miR-3670, hsa-miR-25-3p, hsa-miR-3919, hsa-miR-4775, hsa-miR-1229-5p, hsa-miR-887-3p, hsa-miR-5692c,
hsa-miR-4707-3p, hsa-miR-323a-5p, hsa-miR-1287-3p, hsa-miR-3929, hsa-miR-4295, hsa-miR-4499, hsa-miR-3156-5p, hsa-miR-7847-3p, hsa-miR-301a-5p, hsa-miR-27a-5p, hsa-miR-548au-3p, hsa-miR-8083, hsa-miR-4275, hsa-let-7b-5p, hsa-miR-4659b-5p, hsa-miR-874-5p, hsa-miR-3675-3p, hsa-miR-675-3p, hsa-miR-4732-3p, hsa-miR-330-3p, hsa-miR-122b-5p, hsa-miR-135a-3p, hsa-miR-4790-3p, hsa-miR-487a-5p, hsa-miR-6873-5p,
hsa-miR-3160-3p, hsa-miR-26a-2-3p, hsa-miR-101-5p, hsa-miR-183-5p, hsa-miR-4291, hsa-miR-8077, hsa-miR-6840-3p, hsa-miR-378a-5p, hsa-miR-769-3p, hsa-miR-544a, hsa-miR-4673, hsa-miR-6786-5p, hsa-miR-6857-5p, hsa-miR-527, hsa-miR-8080, hsa-miR-92a-3p, hsa-miR-218-5p, hsa-miR-3926, hsa-miR-4741, hsa-miR-3942-3p, hsa-miR-17-5p, hsa-miR-3170, hsa-miR-548h-3p, hsa-miR-7160-5p, hsa-miR-626,
hsa-miR-609, hsa-miR-5089-5p, hsa-miR-363-3p, hsa-miR-5000-3p, hsa-miR-373-5p, hsa-miR-4644, hsa-miR-2113, hsa-miR-6760-5p, hsa-miR-3939, hsa-miR-6835-3p, hsa-miR-6742-5p, hsa-miR-4326, hsa-miR-1227-5p, hsa-miR-3179, hsa-miR-3191-5p, hsa-miR-6072, hsa-miR-6759-3p, hsa-miR-548x-3p, hsa-miR-574-3p, hsa-miR-181a-3p, hsa-miR-614, hsa-miR-4324, hsa-miR-4803, hsa-miR-7974, hsa-miR-1229-3p,
hsa-miR-6733-5p, hsa-miR-7151-3p, hsa-miR-5000-5p, hsa-miR-4323, hsa-miR-6837-5p, hsa-miR-627-5p, hsa-miR-4425, hsa-miR-624-3p, hsa-miR-7705, hsa-miR-4661-3p, hsa-miR-4757-5p, hsa-miR-127-3p, hsa-miR-637, hsa-miR-7151-5p, hsa-miR-208a-5p, hsa-miR-409-5p, hsa-miR-4794, hsa-miR-6866-5p, hsa-miR-6782-5p, hsa-miR-616-5p, hsa-miR-7848-3p, hsa-miR-376a-3p, hsa-miR-224-5p, hsa-miR-4281, hsa-miR-4797-5p,
hsa-miR-93-3p, hsa-miR-34b-5p, hsa-miR-633, hsa-miR-4487, hsa-miR-6778-5p, hsa-miR-548t-5p, hsa-miR-92a-2-5p, hsa-miR-665, hsa-miR-3190-5p, hsa-miR-1197, hsa-miR-660-5p, hsa-miR-7108-5p, hsa-miR-326, hsa-miR-6751-5p, hsa-miR-7155-5p, hsa-miR-6754-5p, hsa-miR-4474-5p, hsa-miR-6838-5p, hsa-miR-4632-5p, hsa-miR-103b, hsa-miR-4737, hsa-miR-6726-5p, hsa-miR-4277, hsa-miR-302b-3p, hsa-miR-545-5p,
hsa-miR-7162-5p, hsa-miR-4429, hsa-miR-3648, hsa-miR-4790-5p, hsa-miR-548ay-5p, hsa-miR-937-3p, hsa-miR-571, hsa-miR-1295b-5p, hsa-miR-4699-5p, hsa-miR-4481, hsa-miR-3180-3p, hsa-miR-6801-3p, hsa-miR-661, hsa-miR-432-5p, hsa-miR-3614-5p, hsa-miR-6720-3p, hsa-miR-4638-3p, hsa-miR-920, hsa-miR-658, hsa-miR-516a-3p, hsa-miR-514a-3p, hsa-miR-7849-3p, hsa-miR-4536-3p, hsa-miR-3180, hsa-miR-2114-5p,
hsa-miR-6787-3p, hsa-miR-610, hsa-miR-664a-3p, hsa-miR-6733-3p, hsa-miR-631, hsa-miR-132-5p, hsa-miR-5193, hsa-miR-3162-5p, hsa-miR-7114-3p, hsa-miR-548a-3p, hsa-miR-5687, hsa-miR-483-5p, hsa-miR-98-3p, hsa-miR-766-3p, hsa-miR-92a-1-5p, hsa-miR-548ar-5p, hsa-miR-548u, hsa-miR-4515, hsa-miR-548d-3p, hsa-miR-4668-3p, hsa-miR-6809-3p, hsa-miR-6891-3p, hsa-miR-1286, hsa-miR-4438, hsa-miR-3945,
hsa-miR-199b-5p, hsa-miR-3186-5p, hsa-miR-935, hsa-miR-6132, hsa-miR-4695-3p, hsa-miR-4781-3p, hsa-miR-6846-3p, hsa-miR-4469, hsa-miR-9-3p, hsa-miR-3127-5p, hsa-miR-337-5p, hsa-miR-586, hsa-miR-6790-3p, hsa-miR-6502-5p, hsa-miR-4276, hsa-miR-15b-3p, hsa-miR-520g-3p, hsa-miR-922, hsa-miR-4650-3p, hsa-miR-592, hsa-miR-6776-5p, hsa-miR-370-5p, hsa-miR-24-1-5p, hsa-miR-361-5p, hsa-miR-7844-5p,
hsa-miR-4667-5p, hsa-miR-6855-5p, hsa-miR-3162-3p, hsa-miR-6791-3p, hsa-miR-6756-3p, hsa-miR-6882-3p, hsa-miR-548i, hsa-miR-3135a, hsa-miR-548y, hsa-miR-223-3p, hsa-miR-4431, hsa-miR-31-5p, hsa-miR-6866-3p, hsa-miR-3941, hsa-miR-4328, hsa-miR-4691-5p, hsa-miR-1908-3p, hsa-miR-6741-5p, hsa-miR-125a-3p, hsa-miR-6780b-3p, hsa-miR-4476, hsa-miR-380-3p, hsa-miR-4665-3p, hsa-miR-6088, hsa-miR-6792-5p,
hsa-miR-3610, hsa-miR-892c-5p, hsa-miR-873-3p, hsa-miR-1185-2-3p, hsa-miR-519d-5p, hsa-miR-1185-5p, hsa-miR-4436b-3p, hsa-miR-4755-3p, hsa-miR-4653-5p, hsa-miR-522-3p, hsa-miR-6760-3p, hsa-miR-1204, hsa-miR-4652-5p, hsa-miR-514b-3p, hsa-miR-329-5p, hsa-miR-4670-5p, hsa-miR-99b-3p, hsa-miR-494-3p, hsa-miR-10a-5p, hsa-miR-367-3p, hsa-miR-3621, hsa-miR-1251-5p, hsa-miR-4645-3p, hsa-miR-371a-5p, hsa-miR-4755-5p,
hsa-miR-433-5p, hsa-miR-193b-5p, hsa-miR-5580-5p, hsa-miR-1299, hsa-miR-6839-3p, hsa-miR-5585-5p, hsa-miR-548at-3p, hsa-miR-4661-5p, hsa-miR-5699-5p, hsa-miR-6765-5p, hsa-miR-6879-5p, hsa-miR-6798-3p, hsa-miR-7106-5p, hsa-miR-521, hsa-miR-6078, hsa-miR-6737-3p, hsa-miR-136-3p, hsa-miR-4779, hsa-miR-203a-3p, hsa-miR-4256, hsa-miR-153-5p, hsa-miR-193a-5p, hsa-miR-2277-5p, hsa-miR-6768-3p, hsa-miR-8074,
hsa-miR-1912-3p, hsa-miR-6830-3p, hsa-let-7i-5p, hsa-miR-6779-5p, hsa-miR-512-5p, hsa-miR-7852-3p, hsa-miR-4293, hsa-miR-3160-5p, hsa-miR-1290, hsa-miR-3529-3p, hsa-miR-7153-5p, hsa-miR-3671, hsa-miR-19b-2-5p, hsa-miR-34b-3p, hsa-miR-203a-5p, hsa-miR-6828-5p, hsa-miR-6878-5p, hsa-miR-5191, hsa-miR-3920, hsa-miR-3115, hsa-miR-3689b-3p, hsa-miR-6758-5p, hsa-miR-4473, hsa-miR-589-3p, hsa-miR-203b-5p,
hsa-miR-8069, hsa-miR-3198, hsa-miR-3912-5p, hsa-miR-548ai, hsa-miR-212-5p, hsa-miR-5582-3p, hsa-miR-3915, hsa-miR-6770-3p, hsa-miR-7160-3p, hsa-miR-4686, hsa-miR-6083, hsa-miR-8056, hsa-miR-2115-3p, hsa-miR-7162-3p, hsa-miR-6893-5p, hsa-miR-6504-5p, hsa-miR-4645-5p, hsa-miR-548g-5p, hsa-miR-563, hsa-miR-30b-5p, hsa-miR-6814-3p, hsa-miR-6720-5p, hsa-miR-6763-5p, hsa-miR-3922-3p, hsa-miR-4739,
hsa-miR-6511b-3p, hsa-miR-92b-5p, hsa-miR-3134, hsa-miR-208b-3p, hsa-miR-3674, hsa-miR-4284, hsa-miR-548v, hsa-miR-3182, hsa-miR-4800-3p, hsa-miR-8057, hsa-miR-302f, hsa-miR-6749-3p, hsa-miR-487a-3p, hsa-miR-6815-3p, hsa-miR-1203, hsa-miR-4632-3p, hsa-miR-4470, hsa-miR-5188, hsa-miR-186-3p, hsa-miR-449a, hsa-miR-4516, hsa-miR-520d-5p, hsa-miR-361-3p, hsa-miR-363-5p, hsa-miR-6887-5p,
hsa-miR-339-5p, hsa-miR-451a, hsa-miR-4633-5p, hsa-miR-5692b, hsa-miR-3606-5p, hsa-miR-3138, hsa-miR-6745, hsa-miR-7106-3p, hsa-miR-454-5p, hsa-miR-4446-5p, hsa-miR-6756-5p, hsa-miR-4503, hsa-miR-345-5p, hsa-miR-2277-3p, hsa-miR-1182, hsa-miR-548ac, hsa-miR-6796-3p, hsa-miR-556-5p, hsa-miR-4480, hsa-miR-6516-5p, hsa-miR-4762-5p, hsa-miR-1271-3p, hsa-miR-4649-3p
